Gene list: DUXA human tf ARCHS4 coexpression
Species: Homo sapiens
Database: Enrichr library ARCHS4 TFs Coexp
Set type: genes whose expression correlates most with the named gene across public RNA-seq samples
Resource: http://amp.pharm.mssm.edu/archs4

Genes (299):
ABCC6P1, ABCF1, ABCF2, AC004386.4, AC004813.1, AC005682.6, AC008810.1, AC009022.1, AC009060.1, AC012512.1, AC017081.1, AC017081.3, AC026248.1, AC073333.1, AC078899.3, AC109486.1, AC133551.1, AC136612.1, AC226119.4, ACTL8, AF111168.1, AKAP8, AL022067.1, AL135745.1, AL136097.1,
ALG1L15P, ALPG, AMD1, ARGFX, ARL4D, ATG101, ATG14, ATG3, ATG5, ATP1B3P1, ATP5PBP7, AURKC, B3GNT7, BAK1, BECN2, BIK, BRDT, BTN1A1, BZW1P2, C12orf43, C1DP2, C2CD3, CCDC178, CCNA1, CCNA2,
CCNB1, CCNE1, CCNQ, CDR2, CENPA, CFAP58, CLP1, COX7B2, CPEB1, CTB-25J19.1, CUL2, CXorf49, CXorf49B, DBR1, DCLRE1B, DCP1A, DDI2, DDX39A, DLEU7, DMRTB1, DNAJC15, DPPA2, DPPA3, DPPA3P2, DPPA5,
DPRX, DUSP18, DUXB, EID3, EIF4A3, EIF4E1B, ELOBP2, ELOF1, EOLA2, ESS2, FAM151A, FAM162B, FAM53C, FBXO5, FKBP6, FKBPL, FMR1NB, FOXR1, FRAT2, GATA6, GDF9, GEMIN8P4, GFOD1, GINS3, GIP,
GPATCH3, GPATCH4, GTF2F2, H1-7, HDGFL1, HHLA2, HIPK4, HNRNPCL1, HNRNPCL2, HNRNPCL3, HNRNPCL4, HSF2BP, HYLS1, IL17B, KHDC1, KHDC1L, KHDC1P1, KHDC3L, KLF17, KLHL11, LARP1B, LEUTX, LHB, LIAS, LYAR,
LYPD4, MAGEA12, MAGEA2, MAGEA3, MAGEA6, MAGEB3, MAJIN, MAPRE1, MBD3L2, MBD3L3, MED26, MED6, MEIKIN, METTL21A, MFAP1, MFSD2A, MKRN4P, MLNR, MSRA, MT-ND1, MTCO1P42, NAA11, NAALADL2, NANOGNB, NFATC2IP,
NGDN, NIP7, NOC2LP2, NOL9, NRBF2, NUBPL, NUFIP1, OOSP2, OR8G5, ORC6, OVOL2, PABPN1L, PDCL3, PKD1L3, POLR1G, PQBP1, PRAMEF1, PRAMEF11, PRAMEF12, PRAMEF14, PRAMEF15, PRAMEF17, PRAMEF18, PRAMEF19, PRAMEF20,
PRAMEF22, PRAMEF25, PRAMEF26, PRAMEF27, PRAMEF4, PRAMEF5, PRAMEF6, PRAMEF8, PRAMEF9, PRPF38A, PRSS58, PTGR3, RB1CC1, RBMY1A1, RBMY1J, RBP7, RFPL4A, RFPL4AL1, RFPL4B, RHEBL1, RHOXF2, RHOXF2B, RNF11, RNF113A, RNF125,
RNF4, RP11-1137G4.4, RP11-1217F2.22, RP11-154D6.2, RP11-20I20.1, RP11-24B13.2, RP11-257K9.8, RP11-265D19.6, RP11-341D18.2, RP11-347H15.5, RP11-402P6.12, RP11-402P6.15, RP11-409C19.2, RP11-432M8.17, RP11-544M22.13, RP11-554D14.4, RP11-561N12.2, RP11-88I21.1, RP13-492C18.2, RP3-454G6.2, RP5-928E24.4, RPF1, RRM2, RSPH10B, SERTAD1,
SERTAD3, SIAH1, SLC35E4, SLC6A5, SNAI1, SNAI1P1, SNAPC2, SOX15, SPATA2, SPMAP2, SPMIP9, SSX2, SSX2B, SSX4, SSX4B, SSX6P, TAF4B, TAFA3, TAS1R1, TBPL1, TCF24, TEX13D, TEX19, TGS1, TIMM8A,
TMEM92, TOPAZ1, TOPORS, TOR1B, TP53TG3D, TPRX1, TPRX2, TPTE, TRIM43, TRIM51BP, TRIM53AP, TRIM60, TRIM61, TRIM75, TSPYL6, UBE2C, UBE2G1, ULK2, UQCC4, USP7, UTP3, VCX3A, VN2R19P, WDR45, YPEL2,
YRDC, YY1, ZAR1, ZIM3, ZNF296, ZNF394, ZNF479, ZNF534, ZNF581, ZNF597, ZNF668, ZNF679, ZNF705D, ZNF705G, ZNF716, ZNF723, ZNF728, ZNF735, ZNF736P9Y, ZNF830, ZP4, ZSCAN4, ZSCAN5B, ZSCAN5C
